# Bloom syndrome

Organism: Homo sapiens
Source: Enrichr library Rare Diseases AutoRIF Gene Lists
Set type: genes associated with a disease
Resource: https://amp.pharm.mssm.edu/geneshot/

Genes (103):
- APC (APC regulator of Wnt signaling pathway)
- ATM (ATM serine/threonine kinase)
- ATR (ATR checkpoint kinase)
- BACH1 (BTB domain and CNC homolog 1)
- BAX (BCL2 associated X, apoptosis regulator)
- BCR (BCR activator of RhoGEF and GTPase)
- BLM (BLM RecQ like helicase)
- BRCA1 (BRCA1 DNA repair associated)
- BRCA2 (BRCA2 DNA repair associated)
- BRIP1 (BRCA1 interacting DNA helicase 1)
- C3 (complement C3)
- CASP3 (caspase 3)
- CCK (cholecystokinin)
- CD4 (CD4 molecule)
- CDA (cytidine deaminase)
- CDK1 (cyclin dependent kinase 1)
- CDK2 (cyclin dependent kinase 2)
- CDKN1A (cyclin dependent kinase inhibitor 1A)
- CHEK1 (checkpoint kinase 1)
- CHEK2 (checkpoint kinase 2)
- DNA2 (DNA replication helicase/nuclease 2)
- EME1 (essential meiotic structure-specific endonuclease 1)
- ERCC6 (ERCC excision repair 6, chromatin remodeling factor)
- ERCC6L (ERCC excision repair 6 like DNA helicase)
- EXO1 (exonuclease 1)
- FAAP24 (FA core complex associated protein 24)
- FAN1 (FANCD2 and FANCI associated nuclease 1)
- FANCA (FA complementation group A)
- FANCC (FA complementation group C)
- FANCD2 (FA complementation group D2)
- FANCI (FA complementation group I)
- FANCM (FA complementation group M)
- FAP (fibroblast activation protein alpha)
- FAS (Fas cell surface death receptor)
- FEN1 (flap structure-specific endonuclease 1)
- FES (FES proto-oncogene, tyrosine kinase)
- GAN (gigaxonin)
- GEN1 (GEN1 structure-specific endonuclease)
- GIP (gastric inhibitory polypeptide)
- H2AX (H2A.X variant histone)
- HPRT1 (hypoxanthine phosphoribosyltransferase 1)
- IQGAP1 (IQ motif containing GTPase activating protein 1)
- KY (kyphoscoliosis peptidase)
- LIG1 (DNA ligase 1)
- LIG3 (DNA ligase 3)
- MDC1 (mediator of DNA damage checkpoint 1)
- MLH1 (mutL homolog 1)
- MOS (MOS proto-oncogene, serine/threonine kinase)
- MRE11 (MRE11 double strand break repair nuclease)
- MSH2 (mutS homolog 2)
- MSH6 (mutS homolog 6)
- MUS81 (MUS81 structure-specific endonuclease subunit)
- MYC (MYC proto-oncogene, bHLH transcription factor)
- NBN (nibrin)
- NPY (neuropeptide Y)
- PARP1 (poly(ADP-ribose) polymerase 1)
- PCNA (proliferating cell nuclear antigen)
- PIP (prolactin induced protein)
- PML (PML nuclear body scaffold)
- POMC (proopiomelanocortin)
- POT1 (protection of telomeres 1)
- PYY (peptide YY)
- RAD17 (RAD17 checkpoint clamp loader component)
- RAD50 (RAD50 double strand break repair protein)
- RAD51 (RAD51 recombinase)
- RAD52 (RAD52 DNA repair protein)
- RAD54L (RAD54 like)
- RB1 (RB transcriptional corepressor 1)
- RBBP8 (RB binding protein 8, endonuclease)
- RECQL (RecQ like helicase)
- RECQL4 (RecQ like helicase 4)
- RECQL5 (RecQ like helicase 5)
- REN (renin)
- RIF1 (replication timing regulatory factor 1)
- RMI1 (RecQ mediated genome instability 1)
- RMI2 (RecQ mediated genome instability 2)
- RPA1 (replication protein A1)
- SARS1 (seryl-tRNA synthetase 1)
- SCD (stearoyl-CoA desaturase)
- SIRT1 (sirtuin 1)
- SKI (SKI proto-oncogene)
- SLX4 (SLX4 structure-specific endonuclease subunit)
- SMC5 (structural maintenance of chromosomes 5)
- SMS (spermine synthase)
- SRC (SRC proto-oncogene, non-receptor tyrosine kinase)
- SSB (small RNA binding exonuclease protection factor La)
- SUMO1 (small ubiquitin like modifier 1)
- TNF (tumor necrosis factor)
- TOP1 (DNA topoisomerase I)
- TOP2A (DNA topoisomerase II alpha)
- TOP3A (DNA topoisomerase III alpha)
- TOPBP1 (DNA topoisomerase II binding protein 1)
- TP53 (tumor protein p53)
- TP53BP1 (tumor protein p53 binding protein 1)
- TREX1 (three prime repair exonuclease 1)
- TTK (TTK protein kinase)
- VIP (vasoactive intestinal peptide)
- WRN (WRN RecQ like helicase)
- XRCC1 (X-ray repair cross complementing 1)
- XRCC2 (X-ray repair cross complementing 2)
- XRCC3 (X-ray repair cross complementing 3)
- XRCC5 (X-ray repair cross complementing 5)
- XRCC6 (X-ray repair cross complementing 6)
